Organism: Homo sapiens
Source: miEAA, miRWalk GO mature

microRNAs (15):
hsa-miR-125a-5p hsa-miR-125b-5p hsa-miR-135a-5p hsa-miR-16-5p hsa-miR-17-5p hsa-miR-195-5p hsa-miR-199a-5p hsa-miR-223-3p hsa-miR-26a-2-3p hsa-miR-26a-5p hsa-miR-26b-5p hsa-miR-330-5p hsa-miR-335-5p hsa-miR-346 hsa-miR-375-3p

microRNA set: GO0042503 tyrosine phosphorylation of stat3 protein
